Organism: Saccharomyces cerevisiae S288C
Source: Alliance of Genome Resources disease annotations
Evidence codes: IEA electronic annotation

Associated genes (1):
- HUT1 (UDP-galactose transporter HUT1): implicated via orthology, IEA based on SLC35B2 (Hsa)

Disease: hypomyelinating leukodystrophy 26
A hypomyelinating leukodystrophy characterized by severe psychomotor delay, predominantly involving motor and expressive language development, cerebral and cerebellar atrophy, and corpus callosum hypoplasia that has material basis in homozygous mutation in the SLC35B2 gene on chromosome 6p21.
Identifier: DOID:0070403
Synonyms: Chondrodysplasia with hypomyelinating leukodystrophy; HLD26; Hypomyelinating leukodystrophy 26 with chondrodysplasia
Parent terms: is a autosomal recessive disease; is a hypomyelinating leukodystrophy; is a osteochondrodysplasia
